# abnormal interleukin-13 secretion

Organism: Mus musculus
Source: Mouse Genome Informatics, Mammalian Phenotype annotations of single-gene genotypes

anomaly in the production or release of a cytokine synthesized by T-cells that produces proliferation, immunoglobulin isotype switching, and immunoglobulin production by immature B-cells, and appears to play a role in regulating inflammatory and immune responses

Genes whose perturbation gives this phenotype (1):
- Il17ra (interleukin 17 receptor A): Il17ra<tm1Koll>/Il17ra<tm1Koll> PMID:18768888

Further genes annotated to more specific terms (53):
- Mmp9 (matrix metallopeptidase 9)
- Tslp (thymic stromal lymphopoietin)
- Il19 (interleukin 19)
- Ms4a4a (membrane-spanning 4-domains, subfamily A, member 4A)
- Hrh1 (histamine receptor H1)
- Rgs16 (regulator of G-protein signaling 16)
- Tmem219 (transmembrane protein 219)
- Pou2af1 (POU domain, class 2, associating factor 1)
- Cish (cytokine inducible SH2-containing protein)
- Chi3l1 (chitinase 3 like 1)
- Il17rb (interleukin 17 receptor B)
- Mefv (Mediterranean fever)
- Rnf128 (ring finger protein 128)
- Tnfrsf21 (tumor necrosis factor receptor superfamily, member 21)
- Exph5 (exophilin 5)
- Mirc14
- Retnla (resistin like alpha)
- Prkcq (protein kinase C, theta)
- Il25 (interleukin 25)
- Il17b (interleukin 17B)
- Itk (IL2 inducible T cell kinase)
- Rsad2 (radical S-adenosyl methionine domain containing 2)
- Il21r (interleukin 21 receptor)
- Havcr1 (hepatitis A virus cellular receptor 1)
- Nfatc2ip (nuclear factor of activated T cells, cytoplasmic, calcineurin dependent 2 interacting protein)
- Dusp4 (dual specificity phosphatase 4)
- Flg (filaggrin)
- Il13 (interleukin 13)
- Lig4 (ligase IV, DNA, ATP-dependent)
- Cd300a (CD300A molecule)
- Fbn1 (fibrillin 1)
- Nme2 (NME/NM23 nucleoside diphosphate kinase 2)
- Bhlhe41 (basic helix-loop-helix family, member e41)
- Atf3 (activating transcription factor 3)
- Ccr4 (C-C motif chemokine receptor 4)
- Fpr2 (formyl peptide receptor 2)
- Socs4 (suppressor of cytokine signaling 4)
- Tcra-J (T cell receptor alpha, joining region)
- Tnfsf13 (tumor necrosis factor (ligand) superfamily, member 13)
- Ccr1 (C-C motif chemokine receptor 1)
- Stim1 (stromal interaction molecule 1)
- Nfatc2 (nuclear factor of activated T cells, cytoplasmic, calcineurin dependent 2)
- Cd300lf (CD300 molecule like family member F)
- Lpar2 (lysophosphatidic acid receptor 2)
- Muc2 (mucin 2)
- Ccrl2 (C-C motif chemokine receptor-like 2)
- Il4 (interleukin 4)
- Rad50 (RAD50 double strand break repair protein)
- Nfil3 (nuclear factor, interleukin 3, regulated)
- Sirt7 (sirtuin 7)
- Sdc1 (syndecan 1)
- Gpr84 (G protein-coupled receptor 84)
- Chia1 (chitinase, acidic 1)

Identifier: MP:0008671
Synonyms: abnormal IL-13 secretion; abnormal IL13 secretion
Parent terms: is a abnormal interleukin secretion
Child terms with annotated genes: increased interleukin-13 secretion (27); decreased interleukin-13 secretion (28)
